Organism: Saccharomyces cerevisiae S288C
Source: Gene Ontology annotations
Aspect: biological process
Evidence codes: IDA direct assay; IMP mutant phenotype

Genes annotated directly (3):
- DEP1 (Rpd3L histone deacetylase complex subunit DEP1): involved in, IMP PMID:8056324
- SEC14 (phosphatidylinositol/phosphatidylcholine transfer protein SEC14): involved in, IDA PMID:7816798; IMP PMID:7816798
- UPS2 (Ups2p): involved in, IMP PMID:22403410

GO term: negative regulation of phosphatidylcholine biosynthetic process
Any process that stops, prevents or reduces the frequency, rate or extent of phosphatidylcholine biosynthetic process.
Identifier: GO:2001246
Synonyms: negative regulation of phosphatidylcholine anabolism; negative regulation of phosphatidylcholine biosynthesis; negative regulation of phosphatidylcholine formation; negative regulation of phosphatidylcholine synthesis
Parent terms: is a negative regulation of phospholipid biosynthetic process; is a regulation of phosphatidylcholine biosynthetic process
Regulates: negatively regulates phosphatidylcholine biosynthetic process
